# Bend6

Organism: Mus musculus
Source: miEAA, miRTarBase mature

microRNAs (2):
- mmu-miR-181a-5p
- mmu-miR-9-5p
